abnormal translation
Schizosaccharomyces pombe, PomBase single-locus phenotype annotations

A metabolism phenotype observed in the vegetative growth phase of the life cycle in which translation is abnormal. Translation is the synthesis of a protein using the sequence of a mature mRNA molecule to specify the sequence of amino acids in a polypeptide chain.

Identifier: FYPO:0001797
Synonyms: abnormal protein biosynthesis; abnormal protein synthesis; abnormal translation during vegetative growth
Parent terms: is a translation phenotype; is a abnormal gene expression
Child terms with annotated genes: decreased translation (31); abnormal cytoplasmic translation (25); UGA suppression (3); UAA suppression (1)

Genes whose perturbation gives this phenotype (1):
- maf1 (RNA polymerase III-inhibiting protein Maf1): maf1delta (deletion, Substance quantification) PMID:31833215

Further genes annotated to more specific terms (37):
mss116, mtf2, puf2, git3, qtr2, rpl2802, rpb7, tor2, cpc2, sty1, mti2, tsf1, cig2, bot1, mrh5, asc1, sup9, aco2, sck2, rpl502, tif1, psk1, atp2, fil1, ppr10,
sum1, sup3, sup35, sum3, rps23, aal1, pmt1, rpb4, atp1, wis1, tif308, int6
